# Cap-H2 (Q8INL2)

Organism: Drosophila melanogaster
Source: GTRD 18.06
Method: at least one ChIP-seq meta-cluster of the factor in the promoter, -1000 to +100 bp from the transcription start site

Bound genes (1693):
vimar, Chchd2, Sfp26Ad, ro, CG11342, Tlk, toc, UQCR-Q, CG13001, TTLL4A, mthl2, Aptx, CG9171, Dpit47, RpL30, Df31, CG3594, CG33111, asRNA:CR44019, CG11178, CG2852, Regnase-1, CG17625, Fbl6, Cpr,
CG4239, IFT52, RhoGEF3, CycD, mib1, FBgn0028974, Nelf-A, U4-U6-60K, Tsp96F, cn, CG1636, CG5902, sta, mys, RpS4, Nufip, hop, Pez, Sfxn2, CG3337, Pkc98E, cert, Alg1, snoRNA:Psi18S-1275, slpr,
TAF1B, RanBP3, Khc-73, PpV, CG5569, PolE2, hyd, RpLP0-like, ReepB, CG10445, Hsp60A, CG5592, CG33017, Shc, CG13014, plu, Rpp20, Ack, Try29F, ball, CG10809, CG31510, ScpX, mfrn, gudu,
Sry-beta, Pp1alpha-96A, CG5885, del, mRpL4, snoRNA:Me28S-U2134b, Rnp4F, Cdc7, Drp1, Pex19, Cks30A, eIF4E6, G9a, sub, CG32313, Fem-1, Spt7, CG4036, CG18278, CG1316, Asator, Grip91, Cdk2, rut, Pcyt1,
CG5721, ND-B8, mei-38, Elp2, Usp16-45, sun, Trc8, Syb, IntS8, Nop10, Cep135, mthl1, Stip1, Rnf146, CG11180, su(w[a]), Adk2, Usp1, CG7744, E(Pc), CG5114, COX8, slmo, Mul1, CG33932,
snoRNA:Me28S-C3227b, CD98hc, Hs6st, ncm, CG13551, CG2006, Spps, FBgn0082953, dod, GLaz, Gp150, Ntf-2, eEF5, CG17734, CG2003, mir-994, Ugt316A1, CG1307, LPCAT, Cbl, Cip4, l(1)G0320, pre-mod(mdg4)-AA, cno, Spec2,
Hsp110, CLIP-190, CG5793, wuho, l(2)k09848, Spn55B, Ent1, Tsr1, Dhps, QIL1, jar, T48, esc, Syx1A, Vps28, geminin, mam, BubR1, Doa, Crtc, mRpS21, Naa40, Ssu72, P5CDh1, CG15356,
bol, Ns1, Gr63a, CG9135, Rho1, Sgt1, pst, Nxf3, Rubicon, CG12112, CG3638, Asx, CG33995, CG42613, CG8908, Rack1, Mpc1, Vav, osa, eIF2alpha, Polr2F, Jasper, CG32409, aurA, ZIPIC,
Use1, asRNA:CR44962, mRF1, slmb, FBgn0261014, CG10516, snoRNA:229, Hacl, snoRNA:Me18S-C1096, vap, Mms19, CG42788, stau, lute, CG6928, snRNP-U1-70K, Socs16D, snoRNA:Me18S-A469, smash, CG16711, Cisd2, dome, CG3548, COX5B, grsm,
tun, FBgn0264751, Wee1, CG31141, CG12698, Pak, CG9875, CG42568, FBXO11, hrg, CG6791, Lasp, CG34015, fy, gw, Jupiter, lncRNA:CR44759, CG33493, Srrm1, Lcp9, sowah, Tim8, PolI, Sps1, pths,
Syx7, Map205, RpS10b, bsf, CG2076, Su(var)2-HP2, PGAP5, AnxB9, l(2)34Fd, ssp2, mrj, Ero1L, Atpalpha, CG5149, Unc-76, peng, P5cr-2, ATPsynE, csw, Alr, Set2, Alp12, FBgn0267912, Nup75, mago,
Sms, CG42512, CG4080, CG33170, Brd7-9, CG11964, snoRNA:Psi28S-2444, CG15120, Nipsnap, lncRNA:CR42861, Dmtn, Rok, CG5087, c12.1, raskol, Lrp4, NHP2, MYPT-75D, mRpS16, CG10462, RpL27A, Idh3b, nmo, Snx27, Axn,
foi, PCNA, CG3408, N, porin, CG4612, Arfrp1, fab1, CG7945, mRpL53, CG4751, Tpt, Pcif1, Dgkepsilon, CG31100, CG3626, Spt6, TBPH, Nf-YB, CG14683, CG12121, CG45085, Rhau, chm, CG5273,
AdipoR, eIF4A, Usp10, stx, Eaf6, Oga, CycY, FBgn0039450, Kyat, crok, Su(H), crp, mRpL55, RpL8, RpS16, CG45086, her, l(3)05822, RpS28b, CG9784, FBgn0052226, vig2, CG1812, mir-303, Snoo,
psq, bc10, p23, Adf1, e(y)3, CG2924, Pglym78, CG17681, Frl, Svil, Bin1, jvl, trsn, asRNA:CR45895, Pde11, eIF4E1, FBgn0267727, beta-PheRS, TTLL5, MFS16, U2af38, CG2162, CG11885, Sin3A, thr,
DnaJ-1, Rab7, CG31516, cana, Cpes, spn-B, Vti1a, RpLP0, Gga, snoRNA:Psi28S-3327a, snoRNA:Me28S-U2134a, CG34290, Fmr1, CG7130, Gp93, CG7881, Cf2, CG13766, MCTS1, Sec61alpha, CG3776, Trf2, l(3)psg2, CSN3, sktl,
CG33155, alien, CG8249, Hsc70-4, CG6409, RpL3, mod(mdg4), CG12123, asRNA:CR44843, Roc2, FBgn0014002, hppy, Zmynd8, Kul, CG9626, Sry-alpha, Mgat1, Abl, icln, p24-1, Cdep, CG34132, Nadk1b, pre-mod(mdg4)-N, CG12054,
CG7650, nanos, RpS23, CG3618, CG1677, gpp, Zif, Mcr, ppk5, CG2691, CG32091, Neb-cGP, Pdss2, cue, Kpc2, MESR4, bisc, Dab, spg, asRNA:CR45481, CG46312, vib, SMC1, CG4678, CG4119,
Rala, CG10581, CG5214, Naa80, CG14478, exu, FBgn0260441, cyst, dgt3, CG15213, Snx3, Daxx, spdi, CG6724, Psa, CG13599, goe, CG6621, lncRNA:CR43130, Epp, Sf3a1, CG12702, CG32344, CG4502, sncRNA:641,
Sur-8, Nca, cpa, Smyd5, COX6B, FBgn0037636, gukh, CG8414, Kpc1, CG13380, CG42306, mldr, scaRNA:MeU5-G38, Rbpn-5, Meics, Cerk, Sec8, CG18011, Pax, CG31122, IPIP, snf, bun, Gpdh1, Diap1,
CG13603, CG11456, bdg, CG1910, cg, ksh, CG2887, CG6664, Hipk, neur, CG6073, Brd8, Lamtor4, CG6685, alph, bbx, CG15465, yki, emb, CG43229, 128up, CG17078, Rab27, Irc, CG17486,
DPCoAC, Spn88Eb, ewg, solo, l(3)73Ah, Rtnl1, bys, rictor, snoRNA:U49:66Da, DnaJ-60, CG8939, MCU, chb, fwe, rgr, flfl, stl, sina, CG8950, vsg, if, Trf4-1, inc, CG15561, simj,
UbcE2H, CCT5, STUB1, CG14312, RpL18A, CG30156, sesB, snoRNA:Psi28S-2949, rg, PhKgamma, CG5235, Caper, eEF1alpha1, PRL-1, Skp2, Ras64B, Lac, dup, CkIalpha, Fancm, MFS10, CG7646, Cont, blw, Rtf1,
CG6966, eIF4G2, CG30059, myo, CG11593, Nup37, CG10543, wts, CG3163, mir-3643, kuk, Prosalpha5, I-2, CG30389, CG3253, His4r, Fancd2, CG11980, Grp170, mir-995, mor, Naxe, aft, RASSF8, CG10353,
hpo, ATPsynF, CanB2, Prp8, CG8176, Cyfip, Gbeta13F, Orc5, CG7148, ATPsynD, RhoGAP15B, Spt-I, CG42724, tinc, TBC1D5, Rilpl, Cyp1, CG11396, asRNA:CR45874, Rab21, SREBP, InR, snoRNA:Me28S-G3255a, TrpRS, ND-15,
prage, bel, CG7227, SpdS, CG31957, CG2991, Hmt4-20, Deaf1, C3G, RpL31, shg, CG9426, Piezo, CG9992, Sf3b2, Pef, aPKC, Dlg5, AlkB, MED9, CG4927, roh, CG33981, cic, fl(2)d,
yrt, pre-mod(mdg4)-O, zpg, Usp2, tRNA:Trp-CCA-2-4, CG7564, Dhc64C, sced, UQCR-14, Secp43, RpL37A, 14-3-3zeta, Droj2, Pop2, Bsg, THADA, CG14645, pAbp, FucT6, dj-1beta, EndoA, trc, snoRNA:Or-CD11a, Prosbeta1, asRNA:CR45612,
Rpt6, Nasp, sol, mEFTs, Pc, Iswi, PDCD-5, CG14223, mRpL1, Tnks, dia, Mnn1, pug, CG6650, lace, endos, pcs, PolA2, pkaap, CG44001, Srp14, CG4174, Past1, CG14252, Slu7,
RpS14a, Apt1, Scm, stc, CG3308, snoRNA:Psi28S-2648, CG9921, CG2017, pira, FBgn0263755, Mgat2, Ogdh, Dh44, CG9801, Prosalpha3, Graf, CG18661, CG3632, Trl, REG, eIF2A, Rab8, CG31523, RpS24, norpA,
CycG, tej, kug, PolA1, hyx, bocks, WASp, CG4984, Tm1, Uba1, ctrip, Pvr, CG4598, Nrg, Cpsf160, CG8173, CG13692, CG6340, CG11263, Mbs, Ltn1, Mrgn1, CG13392, RpL29, RpL22,
CG9577, Kdm3, RpS27, ana2, CG12219, RYBP, CG43163, AGO1, CG9609, grp, Usp7, CG3744, CG4332, Cdc14, Rpn1, Meltrin, Ptp61F, chico, snoRNA:Or-CD11b, Rcd4, asRNA:CR45479, E2f2, HUWE1, Mob4, Top3beta,
CG13630, Atg5, LanB1, CG8788, stwl, RpL37-1, Trm7-32, Sec63, janA, CG1542, betaGlu, timeout, RpS15Aa, PPP4R2r, Tis11, CG9727, frj, CG4294, Uck, tok, ari-1, eIF1, CG6325, INPP5E, CG8026,
MED4, mtsh, vig, alt, Ino80, CG3085, Bre1, Ptp69D, CG6961, CG13609, CG8281, mir-4980, CG15747, tws, lncRNA:CR32582, Oda, hfp, asRNA:CR43467, Nup205, Dhpr, Dok, CG5004, TAF1C-like, CG13531, CG42336,
Ctl2, CG9344, wapl, CG4975, CG6695, Lnk, Dhdds, Zip99C, Ttd14, BCL7-like, Rcd5, CG12016, Nup358, Rrp42, promL, CG34133, Ubc2, unc-119, BBS1, RhoU, Snp, Lk6, ppk29, htk, CG31064,
arx, CG44774, spin, CG7655, RNASEK, Abp1, Mapmodulin, RpL11, CG14561, Rab2, wdb, Sulf1, CG15814, Nop56, sncRNA:649, Gpat4, Rcd-1, lncRNA:CR44966, Dpm3, Hydr1, asRNA:CR44368, eIF2Bdelta, Trpgamma, CG12375, snoRNA:Me28S-G3081a,
ras, CG6693, Arms, RpS17, Men-b, CG32486, CG3226, dre4, Buffy, alphaTub84B, p120ctn, Mov10, PAN3, Phf7, Cul5, dgo, CG4853, CG13667, snoRNA:U49:66Db, snoRNA:Psi28S-1232, CG42518, CG4440, SmE, RpS15, CR44383,
sp3, Dd, Gnf1, CG2909, CG30414, ND-13B, CG13560, mia, Set, HERC2, S6KL, mud, Remo, CG1998, mim, eIF5, Eaf, Pka-R1, milt, Taf1, enc, CG2765, CG6583, RtGEF, kermit,
snoRNA:Or-aca5, CG5439, Nct, RfC38, AnxB11, CG11414, Su(dx), CG30096, lectin-22C, Sxl, aux, Hers, exd, RpL36, Vamp7, Dora, CG42542, Chchd3, Sting, CG7728, SmD1, Pif1, CG30289, CG31776, CG18213,
MBD-R2, Dip-C, Vml, Csp, CG17219, lncRNA:CR44127, TfIIA-L, FBgn0263740, CG31650, CG12237, RhoGAP19D, siz, CG17002, CkIIbeta, alphaSnap, CG31041, NaPi-III, sky, Kdm5, CG10565, Sirup, alc, Nse1, RpL32, Megf8,
ckn, mRpL13, CG3436, snoRNA:Me28S-A982a, Esyt2, SelG, CG31125, fs(1)h, HemK1, CG11444, CG34313, CG9752, CG7987, Trmt112, CG9674, Arpc1, step, Apc, vas, spirit, snoRNA:Me18S-C1831, omd, CG42340, Nurf-38, mRpL47,
shot, Zdhhc8, CG18659, lncRNA:CR44068, CG8668, CG14200, Pi3K68D, sncRNA:204, EDTP, RpS19a, asRNA:CR43470, CG11089, CG6425, Fibp, CG44286, CG31626, MED10, Zwilch, CG7275, CG10026, unk, CG8617, CG32264, Ehbp1, CG2519,
Ube4B, asRNA:CR44653, nsl1, CG9300, B52, CG5510, CG9166, Tpst, Nup43, lark, snama, Sec61beta, smo, Nop17l, CG8132, Hacd2, snoRNA:M, Sse, ox, Uhg5, CG31743, RpS18, UQCR-C2, Ipp, Desat1,
CG3847, Ndf, Pep, Rpn6, CG1103, MED25, FBgn0265434, RpL23, mmy, Marf1, Mat1, Tmem18, Dhc36C, CG4282, Bx42, CG31344, OstDelta, CG1663, fal, CrebB, CG33672, Adar, CG7943, mir-4977, CG13501,
JMJD4, ZnT77C, Syx17, Ulp1, CG10600, Myb, msl-3, mRpL33, Sar1, skd, CG17597, CG3764, dmpd, His2Av, Sirt4, CG15601, U2A, CG11050, SH3PX1, pds5, janB, Bet3, clu, vers, Rca1,
Dph4, Pat1, dmt, nod, sba, Boot, e(r), CIAPIN1, CG10874, S6kII, Caf1-55, Wdr62, gro, waw, dlp, CG11523, udd, snoRNA:Or-aca2, FBgn0259705, gzl, heph, WRNexo, CG7168, snoRNA:Psi28S-1175a, Syx13,
Psf3, strat, Clic, RpL35, CG4949, g, Ets97D, Phs, Rpt2, CG33169, Nprl3, Cftr, Usp15-31, stmA, mtSSB, arr, CG14795, Keap1, SkpA, uzip, Dronc, CG2993, dsd, RpL23A, CG2875,
mir-318, Atat, snoRNA:Me28S-G2173, Vha100-2, Ccdc85, CG4820, Septin4, CG2182, CG32221, Pym, FBgn0259700, tRNA:Pro-CGG-2-3, eas, Rpt1, mRpL22, c12.2, pll, CG30020, CG32573, Tusp, Pop1, Rpn2, Pfrx, klar, CG32638,
msn, squ, CR33222, ATPsynC, FBgn0035707, CycB, lncRNA:CR44103, CG44000, CG1172, Rab35, RpL7, l(1)G0289, eco, Acbp1, Sap30, Caf1-180, cort, Hira, eff, RanBPM, Set8, Mpp6, CG13751, upSET, HP5,
Ubqn, Tsen34, mats, CG7600, polo, RpL19, Ube3a, COX7A, RpL27, asRNA:CR42871, X11L, PGRP-LE, snRNP-U1-C, CG7849, EndoGI, Capr, Evi5, Sec61gamma, Hr39, lncRNA:CR44784, RpL17, Kat60, Alg9, Nup93-1, Pi3K21B,
snoRNA:Or-CD11c, ScsbetaA, Brr2, Tango5, snoRNA:Me28S-A2113, tko, Ptip, Paip2, snoRNA:Me28S-A774a, CG15717, Brca2, mir-308, CG3651, Cul4, Gug, CG8064, CG11583, CG14408, MTF-1, DUBAI, Gbeta76C, CG13917, CG9175, CG15362, Agpat1,
Gint3, yem, CG13096, CCT4, Rop, Spc105R, imd, CG3420, Nedd8, Lnpk, eIF3f1, CG11122, RhoGAP54D, CG10011, spen, sigmar, Larp4B, spoon, Galphai, Tapdelta, egg, CG14710, Pop4, pbl, BRWD3,
Rab26, snoRNA:Psi18S-996, VhaPPA1-1, CG14411, trx, ArfGAP1, CG7692, robo1, lncRNA:CR44895, pod1, ERp44, Klp98A, Fib, Pits, Mpcp2, CG7430, lds, TM9SF3, CG11123, wcy, CG34039, CG43954, mkg-p, HDAC1, flw,
CheB42c, CkIIalpha-i1, jumu, CG10931, EloB, tefu, HSPC300, snoRNA:Me18S-C1366, Vha68-2, RpS26, CG32679, jagn, Ubr3, Mgat4a, Arl2, TfIIA-S, mir-3645, SppL, SNF4Agamma, mRpL3, Hsp68, SsRbeta, chic, Dlic, MED19,
CG8441, CG14220, CG10602, CG42637, RN-tre, CG7457, Prx2, CG31637, Snx16, Srg3, VhaM9.7-b, CG17207, NaCP60E, CG5180, cdi, Pus10, mir-9380, Dlc90F, CG34203, conv, Sgf29, Mrtf, Syx18, Tailor, Dp1,
RpL41, CG5664, Lpin, PDZ-GEF, Syx16, Pomp, CG33635, FBgn0259704, CG6051, RpS3A, Ptp10D, CalpA, SCCRO4, sax, Moe, MED6, Tgi, Alp1, eEF2, Wdr33, Rab18, mir-4949, Cypl, asRNA:CR45009, Cortactin,
Slbp, CG6983, RpS29, Mkrn1, rdgA, RecQ5, CG6707, Vha55, mnb, mts, Top2, Roe1, Mybbp1A, Bicra, TfIIS, sra, CG9776, CG34308, AMPdeam, BORCS6, mRpS11, Mppe, CycT, Socs36E, Ripalpha,
CG34355, Mfe2, Invadolysin, BtbVII, Coa7, Taf9, lncRNA:CR45670, CG10405, hpRNA:CR18854, lncRNA:CR43686, Tsp26A, CCT2, FAM21, CG11779, CG13339, l(2)dtl, CG13970, CG6761, CG1951, RhoGAPp190, Ubc6, hang, slgA, CG18809, Vps16A,
pall, RpL13A, CG9281, fln, snoRNA:Me28S-C3227a, CG6428, Usp5, CG8312, ND-B14.5A, CG8765, Egfr, Tip60, CG5913, Galphaq, lin-52, Pak3, CG2059, sip3, mbt, Yod1, dco, Nelf-E, Tmtc3, RpL14, cnn,
MESR6, CG32832, CR43142, GstO1, CycA, His3.3B, CG3918, CG1416, Claspin, Calr, cindr, trbd, Golgin97, Khc, CG42260, Tomosyn, CG2321, CG11882, agt, CG6420, Sfmbt, sgll, lncRNA:CR33963, Atg3, CG4970,
Rab30, Creld, CG4049, Atx2, CG43739, cmet, pps, Rab14, RpL28, CG3500, Ilk, NFAT, Nf-YA, eIF4H1, Lrch, Rpt3, Unc-115a, Prosbeta5, Mo25, CG5068, CG7006, CG1486, schlank, rux, Uhg4,
Septin1, CG32473, Cdk7, ClC-c, CG6153, cib, Cdc27, CG7326, CG33679, LeuRS-m, nero, kibra, ND-39, RpS28a, CG14244, unc-5, CG6843, ens, Chc, twr, CG9902, CG15528, tyf, Hip1, nudC,
Tsp42Ed, tay, snoRNA:Me28S-G980, Hus1-like, wkd, hts, CG6788, CG13484, pico, RpL36A, CG7231, CG12065, Usp32, Rabex-5, crol, Sirt2, betaTub56D, CG17841, CG17127, ave, rtv, shi, Tsp42Ee, galla-1, crim,
ena, CG32767, rump, bbc, CG15771, CG31381, RpS11, mRpS6, CG14657, Poc1, pit, PIG-C, Git, smg, CG3556, CG3038, Pfdn5, rdgBbeta, mus101, Ziz, lncRNA:CR44417, Pal1, Tfb1, CG13177, atl,
CG6845, CG16903, CtsF, CG17746, kkv, ref(2)P, baz, Src64B, Ubc4, wap, Aatf, CG9630, Fkbp39, Nab2, ey, Sumo, La, sordd1, p47, Gclm, FBgn0026370, Ubr1, slim, Ant2, Nopp140,
CG4318, JIL-1, Scsalpha1, alpha-Man-Ia, Mau2, nwk, CG46311, Uhg1, CG31021, CG8613, Gyc76C, CG10286, Top1, Or9a, CSN7, CG3281, snoRNA:Me28S-U1848, put, Sik3, snoRNA:Me28S-A774b, RpL34b, Nacalpha, FRG1, snoRNA:Psi28S-3342, CG31457,
Afti, Non2, Mef2, sno, spag, NAT1, hebe, RpS25, Spc25, CG3777, nudE, Nuf2, Atg13, MESK2, RpS6, Ntf-2r, CSN6, Uba5, Ufd1, mms4, AstA-R1, Dap160, Amph, Hel89B, Rpt5,
CG12929, FBgn0027885, Rpn10, SNRPG, CG2246, CG4360, galla-2, Nup153, Spn, cyp33, CG33203, Sap-r, mir-982, CG43191, Mdh2, CG14292, Hrb98DE, ck, PIG-T, Hakai, Hrb87F, CG3008, UbcE2M, lncRNA:CR45463, Nf1,
eIF3d1, Usp47, Dpm2, Rme-8, RpS30, Galk, CG5823, egl, Mvk, CG15160, retm, Jra, Rpt4, CG12863, Mlc-c, RpS5a, CG5674, CG10616
